type III interferon production (GO:0034343)
Mus musculus, miEAA, GO Annotations indirect mature

microRNAs (1):
- mmu-miR-3065-5p
